Gene list: SNU1197
Species: Homo sapiens
Database: Harmonizome dataset CCLE Cell Line Gene CNV Profiles
Description: cell line derived from large_intestine (Cancer Cell Line Encyclopedia)
Set type: cell line
Association: gene-cell line associations by copy number variation of gene across cell lines
Measurement: copy number variation by microarray

High copy number (37):
VTRNA2-1, LECT2, TGFBI, FBXL21P, MAP3K5, BBX, SULT2B1, LOC642423, HBS1L, DLEU1, MIR16-1, MIR15A, SNHG8, SNORA24, FUT9, CEP170P1, PRSS12, DLEU2, MORC4, THOC3, WBP4, SUGT1P3, PIK3CA, TFEC, RGPD4-DT,
ELF1, NR3C2, MIR621, MRPS31, SLC25A15, TPTE2P5, PROS1, BMPR1B, LRRC37A2, NSF, GPC6, EDIL3

Low copy number (140):
- SRD5A1 (steroid 5 alpha-reductase 1)
- BRI3BP (BRI3 binding protein)
- PROKR1 (prokineticin receptor 1)
- NUDT10 (nudix hydrolase 10)
- NSUN2 (NOP2/Sun RNA methyltransferase 2)
- HPS5 (HPS5 biogenesis of lysosomal organelles complex 2 subunit 2)
- MNS1 (meiosis specific nuclear structural 1)
- TEX9 (testis expressed 9)
- MROH5 (maestro heat like repeat family member 5 (gene/pseudogene))
- DHX34 (DExH-box helicase 34)
- RBMS3 (RNA binding motif single stranded interacting protein 3)
- PELI2 (pellino E3 ubiquitin protein ligase family member 2)
- AXDND1 (axonemal dynein light chain domain containing 1)
- TMEM72-AS1 (TMEM72 antisense RNA 1)
- PRKN (parkin RBR E3 ubiquitin protein ligase)
- GMDS-DT (GMDS divergent transcript)
- ASRGL1 (asparaginase and isoaspartyl peptidase 1)
- STAB2 (stabilin 2)
- NPHP1 (nephrocystin 1)
- SGMS1 (sphingomyelin synthase 1)
- SLC25A26 (solute carrier family 25 member 26)
- HIF3A (hypoxia inducible factor 3 subunit alpha)
- SOD1 (superoxide dismutase 1)
- SCAF4 (SR-related CTD associated factor 4)
- EIF2AK3 (eukaryotic translation initiation factor 2 alpha kinase 3)
- SPMIP9 (sperm microtubule inner protein 9)
- RPIA (ribose 5-phosphate isomerase A)
- BLOC1S5-TXNDC5 (BLOC1S5-TXNDC5 readthrough (NMD candidate))
- MPP7 (MAGUK p55 scaffold protein 7)
- ANKRD36BP2 (ankyrin repeat domain 36B pseudogene 2)
- MIR4436A (microRNA 4436a)
- FARS2 (phenylalanyl-tRNA synthetase 2, mitochondrial)
- CMKLR2 (chemerin chemokine-like receptor 2)
- BBS10 (Bardet-Biedl syndrome 10)
- NEDD4L (NEDD4 like E3 ubiquitin protein ligase)
- TEAD1 (TEA domain transcription factor 1)
- ZDBF2 (zinc finger DBF-type containing 2)
- OSBPL8 (oxysterol binding protein like 8)
- ZDHHC17 (zDHHC palmitoyltransferase 17)
- CSRP2 (cysteine and glycine rich protein 2)
- ZMIZ1 (zinc finger MIZ-type containing 1)
- GAS7 (growth arrest specific 7)
- C2CD3 (C2 domain containing 3 centriole elongation regulator)
- E2F7 (E2F transcription factor 7)
- DEFB108B (defensin beta 108B)
- XYLT1 (xylosyltransferase 1)
- L3MBTL4 (L3MBTL histone methyl-lysine binding protein 4)
- PTGFRN (prostaglandin F2 receptor inhibitor)
- EDAR (ectodysplasin A receptor)
- OR5P2 (olfactory receptor family 5 subfamily P member 2)
- CCDC57 (coiled-coil domain containing 57)
- IQSEC1 (IQ motif and Sec7 domain ArfGEF 1)
- LRIG1 (leucine rich repeats and immunoglobulin like domains 1)
- SHISA9 (shisa family member 9)
- ZNF804B (zinc finger protein 804B)
- LIN52 (lin-52 DREAM MuvB core complex component)
- HPGDS (hematopoietic prostaglandin D synthase)
- IL4I1 (interleukin 4 induced 1)
- NUP62 (nucleoporin 62)
- RIMS2 (regulating synaptic membrane exocytosis 2)
- APOBEC3A (apolipoprotein B mRNA editing enzyme catalytic subunit 3A)
- BANK1 (B cell scaffold protein with ankyrin repeats 1)
- MCF2 (MCF.2 cell line derived transforming sequence)
- LOC440040
- PTGER4P2-CDK2AP2P2 (PTGER4P2-CDK2AP2P2 readthrough, transcribed pseudogene)
- TIAM1 (TIAM Rac1 associated GEF 1)
- LIG1 (DNA ligase 1)
- ANKRD20A4P (ankyrin repeat domain 20 family member A4, pseudogene)
- SCN3B (sodium voltage-gated channel beta subunit 3)
- DUSP8 (dual specificity phosphatase 8)
- KRTAP5-1 (keratin associated protein 5-1)
- KRTAP5-2 (keratin associated protein 5-2)
- KRTAP5-AS1 (KRTAP5-1/KRTAP5-2 antisense RNA 1)
- KRTAP5-4 (keratin associated protein 5-4)
- TBC1D16 (TBC1 domain family member 16)
- LOC100128554
- KRTAP5-5 (keratin associated protein 5-5)
- IFITM10 (interferon induced transmembrane protein 10)
- CTSD (cathepsin D)
- KRTAP5-3 (keratin associated protein 5-3)
- PRKCZ (protein kinase C zeta)
- HCP5 (HLA complex P5)
- HCG26 (HLA complex group 26)
- FAM99B (family with sequence similarity 99 member B)
- KRTAP5-6 (keratin associated protein 5-6)
- DYTN (dystrotelin)
- TNNT3 (troponin T3, fast skeletal type)
- MIR4298 (microRNA 4298)
- SYT8 (synaptotagmin 8)
- TNNI2 (troponin I2, fast skeletal type)
- LSP1 (lymphocyte specific protein 1)
- RNU6-34P (RNA, U6 small nuclear 34, pseudogene)
- RNU6-33P (RNA, U6 small nuclear 33, pseudogene)
- MICA (MHC class I polypeptide-related sequence A)
- MUC6 (mucin 6, oligomeric mucus/gel-forming (gene/pseudogene))
- MUC2 (mucin 2, oligomeric mucus/gel-forming)
- TOLLIP (toll interacting protein)
- TOLLIP-DT (TOLLIP divergent transcript)
- FAM99A (family with sequence similarity 99 member A)
- GLIDR (glioblastoma down-regulated RNA)
- LOC440896
- GALNTL6 (polypeptide N-acetylgalactosaminyltransferase like 6)
- MUC5B (mucin 5B, oligomeric mucus/gel-forming)
- NRG3 (neuregulin 3)
- FAT1 (FAT atypical cadherin 1)
- BRSK2 (BR serine/threonine kinase 2)
- MRPL23 (mitochondrial ribosomal protein L23)
- SLC25A22 (solute carrier family 25 member 22)
- SNORA52 (small nucleolar RNA, H/ACA box 52)
- POLR2L (RNA polymerase II, I and III subunit L)
- TSPAN4 (tetraspanin 4)
- CEND1 (cell cycle exit and neuronal differentiation 1)
- PIDD1 (p53-induced death domain protein 1)
- RPLP2 (ribosomal protein lateral stalk subunit P2)
- GATD1 (glutamine amidotransferase class 1 domain containing 1)
- CHID1 (chitinase domain containing 1)
- LOC171391
- PKP3 (plakophilin 3)
- SIGIRR (single Ig and TIR domain containing)
- AP2A2 (adaptor related protein complex 2 subunit alpha 2)
- STARD13 (StAR related lipid transfer domain containing 13)
- EPS8L2 (EPS8 signaling adaptor L2)
- HRAS (HRas proto-oncogene, GTPase)
- LMNTD2 (lamin tail domain containing 2)
- RASSF7 (Ras association domain family member 7)
- LRRC56 (leucine rich repeat containing 56)
- CD151 (CD151 molecule (Raph blood group))
- CRACR2B (calcium release activated channel regulator 2B)
- PNPLA2 (patatin like domain 2, triacylglycerol lipase)
- NLRP6 (NLR family pyrin domain containing 6)
- RNH1 (ribonuclease/angiogenin inhibitor 1)
- CDHR5 (cadherin related family member 5)
- SCT (secretin)
- IRF7 (interferon regulatory factor 7)
- LOC143666 (uncharacterized LOC143666)
- MIR210 (microRNA 210)
- MIR210HG (MIR210 host gene)
- IFITM5 (interferon induced transmembrane protein 5)
- PGGHG (protein-glucosylgalactosylhydroxylysine glucosidase)
- PTDSS2 (phosphatidylserine synthase 2)
